GOBP_CHEMICAL_HOMEOSTASIS
Homo sapiens, MSigDB 2026.2.Hs, GO biological process

chemical homeostasis

Exact source: GO:0048878

Members (930):
MIR146A, SLC9A4, TM6SF2, NAGS, PML, PTH, GPR142, FITM1, GHRL, CYP4F2, CYP11B2, CCDC127, MIR27B, UNC80, CASQ2, PIH1D1, TMC6, ATP6V1A, RNASEK, CD40, HPX, TPCN2, VEGFA, RYR2, NAPSA,
VMA22, COMMD1, CYB561A3, MTTP, PNPLA2, AQP12B, VMA12, LAMP2, HTR2C, SLC26A4, GSTP1, TSC22D4, OR4C12, MIR302A, B2M, JAGN1, ATP6V0A2, GLRX3, NPC1, GCGR, SLC4A7, MRGPRE, TRPV6, RAC1, DMPK,
MIR15A, ZBED6, DGAT2, PRKAR2A, KCNK16, MT2A, ABCG5, ADCY3, NCOA4, EDN1, ANGPTL3, ATP6V1B1, BOLA1, MIR320A, SPX, EDN2, SOX4, SLC9B2, SLC1A2, PRNP, RORA, PPARGC1A, OSBPL11, MT3, TSPOAP1,
SLC8A3, FBN3, PLPP6, BRSK2, OAS1, NUCKS1, CUTC, SCN7A, NT5E, HMOX1, ABCA1, TMPRSS3, NPC2, OTC, ALPL, CPS1, CACNB4, PRKACG, SLAMF8, SCT, SLC38A3, WNK1, CORIN, PIK3CG, KAT5,
ENPP7, KLF7, CYBRD1, SLC11A1, ATP6V0D1, RYR1, NEUROD1, VMA21, DMXL1, GLUL, ATP13A1, SAR1B, NR1D2, MT1H, OPRK1, TSKU, MIR182, CREG1, CISD1, SLC40A1, FOXK2, SESN3, SLC16A1, HECTD4, RRAGA,
ZNHIT1, STXBP4, CLN5, INSR, ASPH, HAMP, SLC24A3, MIR148A, ADCY1, AQP4, SCO1, ABHD5, SLC8B1, SELENON, SLC39A6, TRPM7, MT1B, GNAQ, RGN, EPHX2, MTLN, SPPL2C, FXYD7, TMEM9, SOD1,
PRKACB, TMEM94, MIR103A1, SKP1, FBN1, HDAC9, GCG, NR1D1, PDK4, FTL, CCL5, CACNG4, JPH2, SLC34A3, IRS1, FTH1, CFTR, ADORA1, IL18, TRPM5, PNLIPRP3, POLD1, RCN3, OBP2A, HK2,
SLC9A5, ACVR1, ATP6V1G1, TESC, OXCT1, IREB2, AVP, LRP5, TMEM63A, HNF1A, SELENOK, TTC39B, BCL2, ATP2A2, SYNPO, ATP1A2, RAB18, C2CD2L, HRC, ATP2B4, KCNQ1, FURIN, MT1G, SLC9A8, ORMDL2,
CAV2, TPP2, CES1, ATP13A4, MT1DP, CEBPA, SLC30A10, FXYD1, TENT4B, TLCD2, ENPP3, ABCC8, AGTR1, PRKAR2B, ABCB7, CLN6, GHRHR, ACSM2A, ACO1, SLC9C1, PPARD, SIRT6, KCNMA1, CAMP, PICALM,
BAD, KCTD17, BAX, TGFB1, MBD5, LDAH, NR1H2, CACNA1A, USF1, PRKAR1A, UCP2, AGER, APOC3, SLC10A7, ATP6V1H, OSBPL9, FRRS1, PARK7, PRKAR1B, LPL, AQP12A, BACE2, GUCA2B, DRD4, ISCU,
ATP6V1D, PIM3, STING1, PCK2, CNNM2, ORMDL3, PDX1, EFNA5, SOD2, CHP1, OR10J5, CHRNA7, ADIPOR1, CCL13, RYR3, FATE1, CA2, AQP1, SCO2, ATP4B, OR5V1, RAB11FIP2, ATP1B3, CYBA, DRD2,
SNAPIN, PYGL, CACNA1D, PRKN, VAPB, INPP5K, SCNN1G, SLC30A8, KCNJ2, ADCY4, LRRC8D, BOLA2, KCNH1, THADA, HAS2, ATP6V0A1, SMARCA4, PTPN2, ERN1, ABCB11, ATP2B1, LCN2, MCUB, MIR320B1, FXYD5,
PCK1, FZD9, CACNB2, ATP1A3, FOXO3, FABP3, MAP2K1, NDFIP1, SLC1A4, SLC2A2, APOM, HK3, TRPV5, FXYD3, HEPH, ABCD1, DUSP29, APOA4, TCIRG1, STIM2, CHERP, STX4, SLC41A1, FFAR2, STOML2,
GCM2, XBP1, TRA2B, CAMK2D, STAT3, SLC4A8, ATP2C1, SERPINF1, KCNA5, ABCA2, SLC39A5, FBXL5, ADCY5, AKR1C1, STK11, DRD5, SLC30A1, CALHM5, UNC93A, ADIPOR2, TMEM97, HFE, RAB39A, FLVCR1, STC2,
CCDC22, BNIP3, CNBP, SLC4A4, ATP2C2, HVCN1, LAMTOR1, YWHAE, PLA2G12B, CMKLR2, LDLR, RHD, PNPLA1, SLC25A23, MC3R, SLC30A7, CALCA, TESMIN, ABHD4, MYO5B, ANGPTL4, BOLA3, SLC25A27, GCK, PLA2G6,
ADCY6, TBXAS1, GAS6, SLC24A5, TRPC5, ABHD8, FIS1, SLC39A13, ARF1, ZNF236, CRY1, ELANE, NPPA, SLC26A6, SLC2A4, SLC17A8, SLC39A8, NMU, SLC8A1, CACNA2D1, MINPP1, HTR2A, BGLAP, RILP, ATP6AP2,
KCNE3, NADK, FSHB, ATP6AP1, TRPC7, CHP2, FXYD6, ADISSP, HTR2B, USF2, KCNH2, CYP7B1, CCR2, SLC29A1, MIR210, ACSM3, XIAP, ATF2, PACS2, WNT5A, TMEM165, CASR, RACK1, OSBPL1A, NPY,
CCL8, SCNN1A, ATP6V0E2, P2RY2, ACSM1, SLC22A17, TFR2, TMPRSS6, CAV1, ATP13A3, RHBG, HNF4A, INSIG1, CDK16, MT4, ABCG4, MYLIP, PLN, MIR320D1, SLC1A5, EDN3, EGLN1, CCN4, TMEM163, MAIP1,
ORMDL1, SLC12A6, MYC, TRPC3, AVPR2, ATP6V1B2, SFTPD, CCL14, SLC9C2, LIPG, MCOLN1, TRPA1, ALOX5, FOXA2, MIR33B, SMAD3, CSRP3, CUL1, MUSTN1, TMEM203, GCLC, LDLRAP1, BOLA2B, MIR132, CIB2,
CALB2, TMCO1, CYP39A1, SELENOT, SOAT1, FSHR, AQP2, MIR208A, GRIN1, SMAD5, MIR320B2, PSEN2, CLN3, ADIPOQ, TREM2, ZBTB20, DRD3, EHD1, GRAMD1B, PRKACA, SLC4A2, GCKR, NR1H3, MICU2, SLC9A9,
TUNAR, OGT, ATP6V0E1, CYB561D2, CNR1, TMEM175, ABCC6, CPT1A, DYNLL1, PIK3R1, KCNJ13, OSBPL2, GNAS, GPR39, WDR7, NEO1, GLS, NPR1, FGF23, UBE3A, CCL11, BMP2, MTCH2, ATP1A1, FBXW7,
SMAD9, GPHRB, PDE8B, ARRB1, SLC30A2, GCLM, IL6, LACC1, PNLIPRP1, GPHRA, ATP4A, CYB561, PAX6, KLHL3, PCSK9, MT1A, MLXIP, MIR320C1, GPER1, CRTC2, FASLG, RPS6, ADRA2A, KCTD7, ATP2B2,
COX19, GRN, APP, PPARG, GLRX5, MT1X, APOB, APOC2, ATP1A4, RPTOR, TMEM64, FITM2, SLC46A1, ATP6V0C, SLC17A6, CAV3, HCRTR2, SLC37A4, SLC25A46, NCF1, SLC9B1, NPC1L1, FGFR4, SLC9A1, SRF,
SLC39A10, ATP1B2, RAB11B, APPL2, HK1, SV2B, ATP2B3, SLC9A7, LIMA1, CCL3, PKHD1, TM9SF4, DMTN, MLX, UMOD, MICU3, AQP11, ADCY9, GPRC6A, LRRC8A, SLC9A3, MT1HL1, CLCC1, DMXL2, AFG3L2,
SLC39A4, TLCD4, ATP6V0D2, CYP4A11, CYP11B1, MICU1, CARTPT, SLC24A2, ACOX1, SLC12A4, TLCD1, CCL15, WNK3, SLC39A7, PLA2G10, FUNDC2, CP, HSDL2, TMEM87A, HIF1A, PPT1, PAOX, IFNG, SURF4, ANK3,
G6PC1, APOC1, CGA, CALR, MIR30C1, RAB38, TRDN, BMP6, CCR1, VPS54, BPIFA1, SLC9A6, ALAS2, PCSK5, ATP6V1F, KCNB1, PNPLA3, BAIAP3, SLC4A5, CTSH, RHCE, SLC12A7, SLC34A2, RHAG, FOXO1,
TNNI3, TFRC, CCL23, MYH7B, HCRTR1, SMAD1, RPH3AL, ATP13A5, ANXA6, RAB7A, SLC24A4, HERPUD1, AVPR1A, P2RX1, PNPLA5, RFX6, AQP6, SLC30A5, RHCG, MT1E, MALL, MLXIPL, EPAS1, SLC4A9, CALCB,
P2RY1, SRI, WNK2, NPTN, UNC13B, TRPC1, GPX1, ATOX1, ABCG8, NKX6-1, SLC66A1, DGAT1, ATP7A, SLC9A2, WNT7B, SLC66A1LP, APOE, PRKAA2, TF, FXYD4, ADCY8, IGF1R, ATP5F1B, TMTC2, CMA1,
OSBPL8, MED13, EDNRA, WFS1, TCF7L2, SLC4A11, SLC39A9, SCARA5, CLN8, RBX1, TSPO, ATP6V0A4, ABCA12, SFRP4, SLC7A11, HIF3A, TMEM63B, ENPP1, HYAL2, RMDN3, LCAT, ABCB4, SLC34A1, MT1F, HPS6,
ITPR3, MIR379, NFE2L1, CA12, EPHA5, ITPR1, XPR1, SMAD4, OSBPL10, SLC4A3, NEGR1, TRPV4, STIM1, MINAR2, HLA-DRB1, ACACB, TRPC6, SLC30A9, CXCL12, MIR33A, ATP6V0B, MIR16-1, TLCD3B, CNNM3, CD24,
ADCY10, NR1H4, MIR320E, OSBP, ADCK1, CYB5R4, GPIHBP1, MIR19B1, ATP13A2, SLC39A12, BAK1, NPTX1, TGM2, ACVR2B, ABCA3, CNGB1, DHRS7C, RAB30, CLDN16, SOAT2, SLC12A5, SCNN1B, CLTRN, SMDT1, PNLIP,
RAP1GDS1, CCL1, TMEM178A, FOXK1, SLC11A2, RALY, APOA5, SLC4A1, SLC17A7, CRY2, RTN4, CCL19, SLC24A1, CDH23, ASPSCR1, MIR320C2, MIR144, TMEM174, ATP2A1, CALB1, BDH2, PSEN1, ANGPTL8, TRPC4, NPPB,
FAM20A, LEPR, PNLIPRP2, SPP1, CTRC, ATP1B1, SLC12A1, MIR34A, MT1M, SLC35G1, GRID2IP, CCDC47, SCTR, ABCB6, ANK2, FXN, NGFR, PNPLA8, FBN2, PDK2, C1QTNF3, APOC4, CYP4F12, SLC8A2, ADNP,
TLCD3A, CNNM1, ADCY2, C19orf12, CYP27B1, ANKRD9, CCL7, LETM1, TRPM4, SYBU, WNK4, PTPRN2, FTH1P19, COX11, COL1A1, LIPC, CIAO3, HKDC1, DDX3X, GDF2, S100A14, ANKH, AQP3, ENDOG, OCA2,
SIRT1, CLCN3, SMARCB1, SLC1A1, PNPLA4, ADGRF5, GLCCI1, MIRLET7G, MCUR1, CNNM4, MIR590, F2, PAX2, ATP2A3, TMC8, STC1, MIR337, PIK3R2, GATA4, SLC26A3, FOXA3, MIR185, MECR, KCNA1, LIN28A,
NPPC, IRS2, ABCG1, ABCA5, AGT, SLC4A10, SLC39A14, G6PC2, MTNR1B, SLC12A2, ATP12A, APOA2, STK39, ALDOA, RBP4, FTMT, PRKAA1, MCU, EDNRB, PDZD8, SCARB1, APOA1, SCNN1D, GPLD1, MIR128-1,
RBP1, PPP3CB, BLOC1S6, CYP7A1, INS, RAB20, PTH1R, RAB11FIP5, VAPA, MBL2, TPT1, PTPRN, DISP3, SLC45A2, CETP, NUBP1, BOK, LAMP1, HJV, HEPHL1, ATP7B, CIB3, FTHL17, ADCY7, ERFE,
TMEM44, ROGDI, CDH5, MIR320D2, DCTN1
